# chondrocyte proliferation

Organism: Homo sapiens
Source: miEAA, miRPathDB GO Biological process mature

microRNAs (9):
hsa-let-7c-3p, hsa-miR-133a-3p, hsa-miR-133b, hsa-miR-145-5p, hsa-miR-181b-5p, hsa-miR-22-3p, hsa-miR-3191-5p, hsa-miR-4693-5p, hsa-miR-490-5p
